# Mitochondrial DNA Depletion Syndrome-3

Organism: Homo sapiens
Source: SMPDB, Enrichment Map gene sets

Genes (37):
ADA ADCY2 ADSL ADSS2 AK1 AMPD1 APRT ATAD1 ATIC DGUOK ENTPD5 ENTPD8 GART GDA GMPR GMPS GUCY1A2 GUCY1B1 GUK1 HPRT1 IMPDH1 ITPA NME6 NT5C2 NUDT2
NUDT5 PAICS PDE10A PDE4D PFAS PNP PPAT PRPS1L1 RRM1 RRM2 TXN XDH

Identifier: SMP0000536
